Organism: Homo sapiens
Source: Enrichr library InterPro Domains 2019
Set type: genes whose proteins contain a domain or belong to a family
Resource: https://www.ebi.ac.uk/interpro/

Genes (34):
- AFDN (afadin, adherens junction formation factor)
- AGGF1 (angiogenic factor with G-patch and FHA domains 1)
- APLF (aprataxin and PNKP like factor)
- APTX (aprataxin)
- CEP170 (centrosomal protein 170)
- CEP170B (centrosomal protein 170B)
- CHEK2 (checkpoint kinase 2)
- CHFR (checkpoint with forkhead and ring finger domains)
- FHAD1 (forkhead associated phosphopeptide binding domain 1)
- FOXK1 (forkhead box K1)
- FOXK2 (forkhead box K2)
- KIF13A (kinesin family member 13A)
- KIF13B (kinesin family member 13B)
- KIF14 (kinesin family member 14)
- KIF16B (kinesin family member 16B)
- KIF1A (kinesin family member 1A)
- KIF1B (kinesin family member 1B)
- KIF1C (kinesin family member 1C)
- KIF28P (kinesin family member 28, pseudogene)
- MCRS1 (microspherule protein 1)
- MDC1 (mediator of DNA damage checkpoint 1)
- MKI67 (marker of proliferation Ki-67)
- NBN (nibrin)
- PHF12 (PHD finger protein 12)
- PHLDB1 (pleckstrin homology like domain family B member 1)
- PPP1R8 (protein phosphatase 1 regulatory subunit 8)
- RNF8 (ring finger protein 8)
- SLC4A1AP (solute carrier family 4 member 1 adaptor protein)
- SLMAP (sarcolemma associated protein)
- SNIP1 (Smad nuclear interacting protein 1)
- STARD9 (StAR related lipid transfer domain containing 9)
- TCF19 (transcription factor 19)
- TIFA (TRAF interacting protein with forkhead associated domain)
- TIFAB (TIFA inhibitor)

Set: Forkhead-associated (FHA) domain
